GO term: riboflavin binding
Species: Candida parapsilosis CDC317
Database: Gene Ontology annotations
Description: Binding to riboflavin.
Identifier: GO:1902444
Parent terms: is a anion binding; is a heterocyclic compound binding
Aspect: molecular function
Evidence codes: IEA electronic annotation

Genes annotated directly (1):
- RIB4 (lumazine synthase): enables, IEA
